camera-type eye development
Mus musculus, Gene Ontology annotations

The process whose specific outcome is the progression of the camera-type eye over time, from its formation to the mature structure. The camera-type eye is an organ of sight that receives light through an aperture and focuses it through a lens, projecting it on a photoreceptor field.

Identifier: GO:0043010
Parent terms: is a eye development
Child terms with annotated genes: extraocular skeletal muscle development (5); lens development in camera-type eye (88); trabecular meshwork development (3); embryonic camera-type eye development (41); post-embryonic camera-type eye development (11); camera-type eye morphogenesis (161); retina development in camera-type eye (208); eyelid development in camera-type eye (16); cornea development in camera-type eye (12); hyaloid vascular plexus regression (8)
Aspect: biological process
Further genes annotated only to more specific terms: 319
Evidence codes: IBA biological aspect of ancestor; IDA direct assay; IEA electronic annotation; IGI genetic interaction; IMP mutant phenotype; ISO sequence orthology; ISS sequence or structural similarity

Genes annotated directly (82):
- Wdpcp (WD repeat containing planar cell polarity effector): acts upstream of or within, IMP PMID:24302887
- Rax (retina and anterior neural fold homeobox): acts upstream of or within, IMP (results in development of optic vesicle) PMID:11105055; IMP (results in development of eye) PMID:13970081; IMP PMID:15789424; IMP (results in development of eye) PMID:17247120; 1 more
- Fkbp8 (FK506 binding protein 8): acts upstream of or within, IMP (results in development of retina) PMID:15105374
- Wt1 (WT1 transcription factor): acts upstream of or within, IMP (results in development of neural retinal epithelium) PMID:11889045; IMP (results in development of neural retinal epithelium) PMID:15716344
- Abi2 (abl interactor 2): acts upstream of or within, IMP (results in development of lens fiber) PMID:15572692
- Vax2 (ventral anterior homeobox 2): acts upstream of or within, IGI with Vax1 (results in development of eye) PMID:15905411
- Neurod1 (neurogenic differentiation 1): acts upstream of or within, IGI with Neurod4 (results in development of retina layer) PMID:11861467
- Cdkn1c (cyclin dependent kinase inhibitor 1C): acts upstream of or within, IMP PMID:19276117
- Gnat2 (G protein subunit alpha transducin 2): acts upstream of or within, IMP PMID:32049342
- Chd7 (chromodomain helicase DNA binding protein 7): acts upstream of or within, IMP (results in development of eye) PMID:16207732 | involved in, IEA
- Ski (ski proto-oncogene): acts upstream of or within, IMP (results in development of iris) PMID:11731796
- Tbc1d32 (TBC1 domain family, member 32): acts upstream of or within, IMP PMID:20159594
- Fkrp (fukutin related protein): acts upstream of or within, IMP PMID:19155270; IMP PMID:23591631
- Cryab (crystallin, alpha B): acts upstream of or within, IGI with Cryaa PMID:12546709
- Neurod4 (neurogenic differentiation 4): acts upstream of or within, IGI with Neurod1 (results in development of retina layer) PMID:11861467 | involved in, IBA
- Med1 (mediator complex subunit 1): acts upstream of or within, IMP (results in development of embryo) PMID:14500757
- Gpd2 (glycerol phosphate dehydrogenase 2, mitochondrial): acts upstream of or within, IGI with Slc25a25 PMID:21296886
- Ihh (Indian hedgehog): acts upstream of or within, IMP PMID:18582859
- Prss56 (serine protease 56): acts upstream of or within, IMP PMID:21532570 | involved in, IEA; ISO
- Jag1 (jagged 1): acts upstream of or within, IMP (occurs in eye) PMID:10196361
- Vax1 (ventral anterior homeobox 1): acts upstream of or within, IGI with Vax2 (results in development of eye) PMID:15905411
- Map3k1 (mitogen-activated protein kinase kinase kinase 1): acts upstream of or within, IMP (results in development of eyelid) PMID:12941696
- Lim2 (lens intrinsic membrane protein 2): acts upstream of or within, IMP PMID:9238094
- Gja8 (gap junction protein, alpha 8): acts upstream of or within, IMP PMID:11782410; IMP (results in development of retina) PMID:15253273; IMP (results in development of optic nerve) PMID:15253273; IMP (results in development of lens fiber) PMID:15253273
- Mab21l2 (mab-21-like 2): acts upstream of or within, IMP (results in development of optic vesicle) PMID:15385160
- Crygc (crystallin, gamma C): acts upstream of or within, IMP PMID:11773036
- Stra6 (stimulated by retinoic acid gene 6): involved in, ISS; ISO
- Hes5 (hes family bHLH transcription factor 5): involved in, IMP PMID:17331197
- Rxra (retinoid X receptor alpha): acts upstream of or within, IGI with Rarg (results in development of eye) PMID:9376317
- Hesx1 (homeobox gene expressed in ES cells): acts upstream of or within, IMP PMID:19093031
- Vsx2 (visual system homeobox 2): acts upstream of or within, IGI with Mitf (results in development of retina) PMID:15576400
- Rpgrip1l (Rpgrip1-like): acts upstream of or within, IMP PMID:17553904; IMP (results in development of embryo) PMID:17558409; IMP PMID:17558409 | involved in, IEA
- Mab21l1 (mab-21-like 1): acts upstream of or within, IMP (results in development of lens placode) PMID:12642482
- Grhl2 (grainyhead like transcription factor 2): acts upstream of or within, IMP PMID:21377456
- Cep290 (centrosomal protein 290): involved in, IBA
- Myf5 (myogenic factor 5): acts upstream of or within, IMP (results in development of extrinsic ocular muscle) PMID:19531352
- Hsf4 (heat shock transcription factor 4): acts upstream of or within, IMP (results in development of lens anterior epithelium) PMID:15483628; IMP (results in development of lens equatorial epithelium) PMID:15483628; IMP (results in development of lens fiber) PMID:15483628; IMP PMID:16595169
- Mitf (melanogenesis associated transcription factor): acts upstream of or within, IGI with Vsx2 (results in development of retina) PMID:15576400
- Gli3 (GLI-Kruppel family member GLI3): acts upstream of or within, IGI with Shh PMID:18582859
- Pcnt (pericentrin (kendrin)): acts upstream of or within, IMP (occurs in embryo) PMID:25220058
- Rcn1 (reticulocalbin 1): acts upstream of or within, IMP PMID:19474196
- Bmp4 (bone morphogenetic protein 4): acts upstream of or within, IGI with Twsg1 (results in development of retina) PMID:14681194; IGI with Twsg1 (results in development of lens) PMID:14681194; IMP PMID:9268572
- Nr2e1 (nuclear receptor subfamily 2, group E, member 1): acts upstream of or within, IMP (results in development of neural retina) PMID:15371513; IMP (results in development of eye) PMID:16000615
- Foxc2 (forkhead box C2): acts upstream of or within, IMP PMID:10767326
- B9d1 (B9 protein domain 1): acts upstream of or within, IMP PMID:22179047
- Cc2d2a (coiled-coil and C2 domain containing 2A): acts upstream of or within, IMP (occurs in embryo) PMID:24947469
- Cacna1c (calcium channel, voltage-dependent, L type, alpha 1C subunit): involved in, ISO
- Ahr (aryl-hydrocarbon receptor): involved in, IMP PMID:10973493
- Shroom2 (shroom family member 2): involved in, ISS PMID:16987870
- B3glct (beta-3-glucosyltransferase): acts upstream of or within, IMP PMID:31600785
- Pitx2 (paired-like homeodomain transcription factor 2): involved in, IEA; ISO
- Cryba1 (crystallin, beta A1): acts upstream of or within, IMP PMID:10585769
- Nfix (nuclear factor I/X): involved in, IMP PMID:18477394
- Slc25a25 (solute carrier family 25 (mitochondrial carrier, phosphate carrier), member 25): acts upstream of or within, IGI with Gpd2 PMID:21296886
- Fat1 (FAT atypical cadherin 1): involved in, IMP (results in development of camera-type eye) PMID:26114487
- Rarg (retinoic acid receptor, gamma): involved in, IEA | acts upstream of or within, IGI with Rxra (results in development of eye) PMID:9376317
- Twsg1 (twisted gastrulation BMP signaling modulator 1): acts upstream of or within, IGI with Bmp4 (results in development of retina) PMID:14681194; IGI with Bmp4 (results in development of lens) PMID:14681194
- Foxc1 (forkhead box C1): acts upstream of or within, IMP PMID:10395790; IMP PMID:10767326
- Tbc1d20 (TBC1 domain family, member 20): acts upstream of or within, IMP PMID:14757819
- Arhgap35 (Rho GTPase activating protein 35): acts upstream of or within, IMP (results in development of retina) PMID:11044403
- Pax2 (paired box 2): acts upstream of or within, IMP (results in development of optic cup) PMID:12756174
- Bmpr1b (bone morphogenetic protein receptor, type 1B): acts upstream of or within, IGI with Bmpr1a (results in development of retina) PMID:15673568
- Cmtm6 (CKLF-like MARVEL transmembrane domain containing 6): acts upstream of or within, IMP PMID:38165704
- Six3 (sine oculis-related homeobox 3): acts upstream of or within, IGI with Pax6 (results in development of lens vesicle) PMID:12072567
- Cryba4 (crystallin, beta A4): involved in, IEA; ISO
- Gas1 (growth arrest specific 1): acts upstream of or within, IMP (results in development of eye) PMID:17525797
- Mterf4 (mitochondrial transcription termination factor 4): acts upstream of or within, IMP (results in development of optic disc) PMID:21531335
- Cryaa (crystallin, alpha A): acts upstream of or within, IGI with Hspb2 PMID:12546709
- Crybb2 (crystallin, beta B2): acts upstream of or within, IMP PMID:11381063 | involved in, IEA
- Tsku (tsukushi, small leucine rich proteoglycan): acts upstream of or within, IMP PMID:21856951
- Slitrk6 (SLIT and NTRK-like family, member 6): acts upstream of or within, IMP PMID:23543054
- Tmem231 (transmembrane protein 231): acts upstream of or within, IMP PMID:22179047
- Slc24a5 (solute carrier family 24, member 5): involved in, ISO PMID:23364476
- Shh (sonic hedgehog signaling molecule): acts upstream of or within, IDA (results in development of retina nuclear layer) PMID:12195432; IMP (results in development of optic stalk) PMID:12756179; IMP (results in development of retina) PMID:16236765; IGI with Gli3 PMID:18582859
- Lama1 (laminin, alpha 1): involved in, IBA
- Pknox1 (Pbx/knotted 1 homeobox): acts upstream of or within, IMP (results in development of eye) PMID:16847320
- Pax6 (paired box 6): acts upstream of or within, IMP (results in development of eye) PMID:11062307; IMP PMID:11069887; IGI with Six3 (results in development of lens vesicle) PMID:12072567; IGI with Meis2 PMID:12183364; 3 more
- Rab3gap1 (RAB3 GTPase activating protein subunit 1): involved in, ISO
- Foxe3 (forkhead box E3): acts upstream of or within, IMP PMID:11309658
- Aldh1a2 (aldehyde dehydrogenase family 1, subfamily A2): acts upstream of or within, IMP (results in development of optic cup) PMID:15366004; IMP (results in development of eye) PMID:16368932
- Lmx1b (LIM homeobox transcription factor 1 beta): acts upstream of or within, IMP PMID:10660670; IMP (results in development of eye anterior segment) PMID:20568247
- Foxp2 (forkhead box P2): acts upstream of or within, IMP PMID:17619227

Genes annotated directly: involved in, IEA (8):
- Cyp1a1 (cytochrome P450, family 1, subfamily a, polypeptide 1)
- Efemp1 (epidermal growth factor-containing fibulin-like extracellular matrix protein 1)
- Fbn1 (fibrillin 1)
- Fbn2 (fibrillin 2)
- Rara (retinoic acid receptor, alpha)
- Rarb (retinoic acid receptor, beta)
- Rpe65 (retinal pigment epithelium 65)
- Rpgrip1 (retinitis pigmentosa GTPase regulator interacting protein 1)
